female meiosis II
Caenorhabditis elegans, Gene Ontology annotations

The cell cycle process in which the second meiotic division occurs in the female germline.

Identifier: GO:0007147
Synonyms: female meiosis II nuclear division
Parent terms: is a meiosis II; is a female meiotic nuclear division
Aspect: biological process
Evidence codes: IGI genetic interaction; IMP mutant phenotype

Genes annotated directly (2):
- gskl-1 (Protein kinase domain-containing protein;Putative serine/threonine-protein kinase gskl-1): involved in, IGI with gskl-2 PMID:35635101
- plk-1 (Serine/threonine-protein kinase plk-1): involved in, IMP PMID:10660671
